Organism: Homo sapiens
Source: Enrichr library Rummagene kinases
Set type: gene sets mined from supplementary tables of open-access papers
Resource: https://rummagene.com/

Genes (66):
BRSK2 BTBD19 CACNA1H CACNB2 CALML4 CAPN11 CAPN12 CAPN15 CARD10 CARD9 CASKIN1 CATSPER1 CATSPER2 CCDC142 CCDC150 CCDC154 CCDC169-SOHLH2 CCDC17 CCDC180 CCDC183 CCDC61 CCDC78 CCDC88B CD1D CD47
CD48 CDAN1 CDC42BPG CDCA5 CDHR1 CEL CELSR3 CENPC CEP164 CEP78 CES3 CHI3L1 CHIC1 CHPF2 CKMT2 CLASP2 CLCN1 CLCN2 CLCN7 CLCNKA CLCNKB CLDN15 CLPSL2 CLYBL CNKSR1
CNTN2 CNTNAP1 COG7 COL11A1 COL4A3 COL4A5 COL4A6 COX6B2 CPAP CPNE1 CPNE7 DRC12 DRC2 POU2AF3 SOHLH2 TSPOAP1

Gene list: PMC5353968-13059 2017 1184 MOESM6 ESM.docx-1-BRSK1 BRSK1
Study: PMC5353968
